# uterine cancer

Organism: Xenopus tropicalis
Source: Alliance of Genome Resources disease annotations
Evidence codes: IEA electronic annotation

A female reproductive organ cancer that is located in the uterus.

Associated genes (5):
- ebag9 (estrogen receptor binding site associated, antigen, 9): marker via orthology, IEA based on EBAG9 (Hsa)
- kif11 (kinesin family member 11): implicated via orthology, IEA based on CIN8 (Sce)
- l1cam (L1 cell adhesion molecule): marker via orthology, IEA based on L1CAM (Hsa)
- aurka (aurora kinase A): implicated via orthology, IEA based on AURKA (Hsa)
- letmd1 (LETM1 domain containing 1): marker via orthology, IEA based on LETMD1 (Hsa)

Further genes annotated to more specific terms (265):
adam9, LOC116408899, rad21, wnt2, cdc25c, mlh1, efemp2, erbb2, rb1, runx1, axin2, ptgs2, LOC100491547, mei1, bmp4, fgf2, hspa8, ptges, notch4, LOC105946938, cdh13, tnfrsf4, kras, mre11, tap1,
lta, wnt5a, tnf, gpx3, vegfb, ctnna1, kmt2e, mhc2-dab, daxx, spag9, krasl, pgm3, sult1e1, jak1, inha, ctnnb1, igf2, cyp19a1, insr, bcl2l1, fgfr2, cd9, alb, egf, rela,
atm, cd59, mapk1, pdgfra, nlrp12, LOC100494927, brca1, timp2, gstm1, stat3.2, timp4, erbb3, tert, cdkn1a, skp2, cyp1a1, spag5, lnpep, fgf8, eftud2, runx3, cd82, alpi, fgf1, nos3,
fgfr3, nras, comt.2, mhc1-uaa, foxp3, adar, LOC101731804, gpc3, cdh3, msh3, ghrh, esr1, tnfrsf10b, ptk2, tlr9, mmp13l, alpl, ptpn6, akt2, sf3b4, nkx2-1, notch3, pdgfrb, pdcd10, foxo3,
csf1r, ccnb1, mmp1, notch1, kit, sos1, srsf1, phb1, tap2, areg, mcm4, top2a, tymp, rrm2.2, mgp, birc5, tk1, grb2, dlg1, sparc, LOC116406461, thrb, apex1, mhc1-uca, hdac6,
wif1, comt, il1b, socs2, hdac1, ccnd1, tnfrsf1a, tmbim6, insrr, pdpn, vegfa, faslg, xrcc1, LOC100135405, zfhx3, gsk3b, notch2, shbg, kdr, aurkb, xiap, gstt1, mmp9.2, fos, LOC116408605,
ugt1a1, LOC100496615, ccnb1.2, LOC100489735, timp3, tsg101, pdgfb, LOC116408897, tp73, egfr, tp53, wt1, cdk1, cdh1, XB5802829, birc2, smad2, fanca, LOC100491706, irf1, atp7b, chek2, ndufs6, apc, bcl2,
smad4, pdcd1, cd274, pik3r1, smad3, pten, hnrnpc, timp1, cdc25a, wnt4, bak1, erap1, LOC100486059, igf1r, cdk2, rnf43, stat3, msh6, arc3, tp63, mcph1, st14, cdc25b, brca2, tff3,
inhba, msh2, tgfbr3, kdm3a, il10, angpt1, tes, brip1, bag1, cdkn2b, sf3b1, cdk4, prkca, jun, rassf1, ar, bax, hdac2, mthfr, ncor2, erbb4, mgmt, bad, mmp7, casp3.2,
mdc1, hras, sult1a1, pold1, LOC108644478, pole, smad7, dnmt1, cga, fgf7, bsg, ube3a, mmp2, jup, ncoa1, pik3cb, kiss1, htra2, ca9, arid1a, ccne1, kmt2a, ywhaq, cdkn1b, braf,
cadm1, fosl1, bet1l, ccng1, atr, mlh3, alpi.2, ptpn11, hdac3, LOC116406716, med4, ptgs1, errfi1, map2k6, stk11

Identifier: DOID:363
Synonyms: CA - cancer of uterus; cancer of the uterus; cancer of uterus; malignant neoplasm of body of uterus; malignant neoplasm of uterus; malignant uterine tumor
Parent terms: is a female reproductive organ cancer; is a Uterine Neoplasms
Child terms with annotated genes: endometrial cancer (164); placenta cancer (10); cervical cancer (99); uterine carcinoma (47); uterine corpus cancer (6)
